GO term: organelle fusion
Species: Homo sapiens
Database: Gene Ontology annotations
Description: The creation of a single organelle from two or more organelles.
Identifier: GO:0048284
Parent terms: is a organelle organization
Child terms with annotated genes: karyogamy (1); mitochondrial fusion (23); synaptic vesicle to endosome fusion (2); organelle membrane fusion (108); vacuole fusion (14); lipid droplet fusion (5)
Aspect: biological process
Evidence codes: IBA biological aspect of ancestor; IDA direct assay; ISS sequence or structural similarity

Genes annotated directly (4):
- VPS11 (VPS11 core subunit of CORVET and HOPS complexes): involved in, IBA
- VPS18 (VPS18 core subunit of CORVET and HOPS complexes): involved in, IBA
- CYP26C1 (cytochrome P450 family 26 subfamily C member 1): involved in, ISS
- STX4 (syntaxin 4): involved in, IDA PMID:20434989

Further genes annotated to more specific terms (134):
NKD2, YIPF7, TGFBRAP1, SYT7, RAB20, CLN3, STX7, SAMD9, BCL2A1, MIGA2, CHMP4A, VAMP8, NME3, ATL3, FUNDC1, CIDEA, SNAP25, CHMP3, ATL2, TMEM175, EPG5, PLEKHM1, STXBP2, GOSR2, ARL8B,
YIPF4, VPS33B, STX19, RAB14, PIKFYVE, BNIP1, YKT6, CHMP7, RAB34, YME1L1, SEC22B, CLTRN, MIMS1, STX12, PLA2G5, VPS33A, SNAP47, MYH9, PIP4K2A, PARL, TOM1, VCPIP1, GOSR1, CAV2, TRABD,
NSF, PNPLA2, CHMP1A, MYH10, CIDEC, PLD6, RAB39A, SIRT3, OMA1, VAMP7, EEA1, RAB7B, VAMP4, STX1B, VPS4A, RAB4B, SNCA, SNAP29, CDK1, VTI1B, STX8, STX16, SOX30, TSNARE1, RAB7A,
SYT11, RUFY1, MFN1, VTI1A, VAMP2, LDAH, STX1A, STX11, STXBP6, YIPF5, BAX, ATL1, ATP13A2, VPS39, CHCHD3, STOML2, MIGA1, PIP4K2B, THG1L, VIPAS39, STX5, VAMP3, RAB2A, GDAP1, STX6,
CHMP2B, VPS8, STX3, SNAP23, BET1, STX17, VAMP1, OPA1, PRRT2, CHMP6, RAB8A, USO1, VPS41, SYT4, VPS16, RUFY4, ANKFY1, TLK1, STX2, STXBP1, SYT1, MFN2, CHMP1B, CHMP4B, CHMP2A,
C9orf72, CIDEB, CHMP5, CHMP4C, STX10, MCL1, RUBCNL, RCC1L, USP30
